Organism: Homo sapiens
Source: Harmonizome
curated annotations of genes with molecular functions

## histone H3K deacetylase activity
Genes: HDAC9, SIRT1, SIRT6, SIRT7

## NAD transmembrane transporter activity
Genes: SLC25A17, SLC25A47, SLC25A51, SLC25A52, SLC25A53

## histone H4K deacetylase activity
Genes: HDAC9, SIRT1, SIRT2

## choline dehydrogenase activity
Catalysis of the reaction: A + choline = AH(2) + betaine aldehyde. (Gene Ontology, GO_0008812)
Genes: CHDH

## RNA strand annealing activity
Genes: DDX3X, EIF4B, EIF4H, FMR1, FXR1

## histone H4K16ac reader activity
Genes: DPF2, TAF1

## nucleotide-sugar transmembrane transporter activity
Catalysis of the transfer of a nucleotide-sugar from one side of the membrane to the other. A nucleotide-sugar is any nucleotide in which the distal phosphoric residue of a nucleoside 5'-diphosphate is in glycosidic linkage with a monosaccharide or monosaccharide derivative. (Gene Ontology, GO_0005338)
Genes: SLC35A5, SLC35D2, SLC35E3

## RNA strand-exchange activity
Genes: EIF4B, EIF4H

## histone H4K20me3 reader activity
Genes: TTLL12

## histone H2B acetyltransferase activity
Genes: EP300, GDNF

## creatine transmembrane transporter activity
Enables the directed movement of creatine across a membrane. Creatine is a compound synthesized from the amino acids arginine, glycine, and methionine that occurs in muscle. (Gene Ontology, GO_0005308)
Genes: SLC16A12, SLC16A9, SLC6A13, SLC6A8

## 8-oxo-dGDP phosphatase activity
Catalysis of the reaction 8-oxo-dGDP + H2O = 8-oxo-dGMP + phosphate. (Gene Ontology, GO_0044715)
Genes: NUDT15, NUDT18, NUDT5

## titin Z domain binding
Interacting selectively and non-covalently with the titin Z domain, which recognizes and binds to the C-terminal calmodulin-like domain of alpha-actinin-2 (Act-EF34), adopts a helical structure, and binds in a groove formed by the two planes between the helix pairs of Act-EF34. (Gene Ontology, GO_0070080)
Genes: ACTN2, TCAP

## guanidinopropionase activity
Genes: AGMAT

## zinc efflux transmembrane transporter activity
Genes: SLC30A5, SLC39A9

## beta-alanine transmembrane transporter activity
Genes: SLC6A14

## histone H3T3 kinase activity
Genes: HASPIN, VRK1

## mitochondrion-mitochondrion outer membrane tether activity
Genes: TRABD

## Krueppel-associated box domain binding
Interacting selectively and non-covalently with a Krueppel-associated box (KRAB) domain of a protein. The approximately 75 amino acid KRAB domain is enriched in charged amino acids, and is found in the N-terminal regions of many zinc finger-containing transcription factors. (Gene Ontology, GO_0035851)
Genes: TRIM28

## 3' overhang single-stranded DNA endodeoxyribonuclease activity
Genes: ASTE1, ERCC1, ERCC4

## AMP transmembrane transporter activity
Catalysis of the transfer of AMP, adenosine monophosphate, from one side of a membrane to the other. (Gene Ontology, GO_0080122)
Genes: SLC25A17, SLC25A42

## histone kinase activity
Catalysis of the transfer of a phosphate group to a histone. Histones are any of a group of water-soluble proteins found in association with the DNA of plant and animal chromosomes. (Gene Ontology, GO_0035173)
Genes: BAZ1B, BUB1, CDK1, CDK2, VRK1

## DNA topoisomerase activity
Catalysis of the transient cleavage and passage of individual DNA strands or double helices through one another, resulting a topological transformation in double-stranded DNA. (Gene Ontology, GO_0003916)
Genes: TOP1, TOP1MT, TOP3A, TOP3B

## small RNA 2'-O-methyltransferase activity
Genes: BCDIN3D, HENMT1

## histone H2AXY142 kinase activity
Genes: BAZ1B

## NADP phosphatase activity
Genes: NOCT

## pseudouridine 5'-phosphatase activity
Genes: PUDP

## histone H3K27me3 reader activity
Genes: CHD6, HDGFL2, TAF1, TAF7

## mechanosensitive potassium channel activity
Genes: KCNK10, KCNK2, KCNK4, TMEM87A

## vascular endothelial growth factor binding
Interacting selectively and non-covalently with a vascular endothelial growth factor. (Gene Ontology, GO_0038085)
Genes: KDR, NRP1, PDGFRA, PDGFRB


Collection: GO Molecular Function Annotations 2025
